Organism: Homo sapiens
Source: DISEASES (Jensen lab), knowledge channel; confidence from 1 to 5

Genes annotated directly (1):
- GRN (granulin precursor): confidence 5, MedlinePlus

Term: neuronal ceroid lipofuscinosis 11
A neuronal ceroid lipofuscinosis that is characterized by autosomal recessive inheritance with rapidly progressive visual loss due to retinal dystrophy, seizures, cerebellar ataxia, and cerebellar atrophy and has material basis in homozygous mutation in the GRN gene on chromosome 17q.
Identifier: DOID:0110732
Synonyms: CLN11
Parent terms: is a autosomal recessive disease; is a neuronal ceroid lipofuscinosis
